Disease: Malnutrition
Species: Homo sapiens
Database: Rat Genome Database disease ontology annotations
Description: An imbalanced nutritional status resulting from insufficient intake of nutrients to meet normal physiological requirement.
Identifier: DOID:9005695
Synonyms: Malnourishment; Nutritional Deficiency; Undernutrition
Parent terms: is a nutrition disease
Child terms with annotated genes: nutritional deficiency disease (214); Fetal Nutrition Disorders (6); Starvation (13)
Evidence codes: EXP inferred from experiment; IAGP association of genotype and phenotype; ISO sequence orthology

Genes annotated directly (14):
- NEFL (neurofilament light chain): ISO PMID:1908892
- COL7A1 (collagen type VII alpha 1 chain): IAGP from ClinVar PMID:16971478
- SURF1 (SURF1 cytochrome c oxidase assembly factor): IAGP from ClinVar PMID:17576681
- MTHFR (methylenetetrahydrofolate reductase): EXP from CTD PMID:16709328
- COL17A1 (collagen type XVII alpha 1 chain): IAGP from ClinVar PMID:25741868
- LRBA (LPS responsive beige-like anchor protein): IAGP from ClinVar PMID:25741868
- NEFM (neurofilament medium chain): ISO PMID:1908892
- NOTCH2 (notch receptor 2): IAGP from ClinVar
- ATP7A (ATPase copper transporting alpha): IAGP from ClinVar PMID:18414213
- MTR (5-methyltetrahydrofolate-homocysteine methyltransferase): EXP from CTD PMID:16709328
- CARS1 (cysteinyl-tRNA synthetase 1): IAGP from ClinVar PMID:25741868
- CBS (cystathionine beta-synthase): EXP from CTD PMID:16709328
- PURA (purine rich element binding protein A): IAGP from ClinVar PMID:25741868
- KRAS (KRas proto-oncogene, GTPase): IAGP from ClinVar PMID:16474404

Further genes annotated to more specific terms (224):
ATP6V0A4, ABCB11, LOC126860871, GRIN2B, SOD1, CYP2C18, TKT, HCFC1, BCHE, CD40, SLC52A1, APOA1, CXCL1, SLC39A4, RETN, BAAT, HMGCR, CFL1, SLC39A13, LRP2, ARX, TNF, NPHS2, COL1A1, CYP19A1,
CD40LG, TARS2, GATM, PKHD1, TRPM6, GIP, SLC46A1, TGM1, NGF, GRIN2A, SLFN14, GPX1, SLC30A2, EGF, NADSYN1, MAOA, TLN1, LDLR, ALB, SLC4A1, FAM20C, SREBF2, TFRC, TTPA, APOE,
TDO2, GFAP, DNMT3L, ERCC6, DNMT1, UNC93B1, POLG, DMP1, PTPN11, COL1A2, CTH, CBLIF, C1QA, PON1, AIRE, PER3, SLC34A1, CLDN19, TENM4, MB, DGAT1, FXYD2, BTD, BGLAP, HLCS,
SRD5A3, NSF, CCS, CST3, CLDN16, ACSL1, PLA2G6, APOB, MTRR, SLC34A3, SOD2, CA2, TCN2, G6PD, AVP, PARP1, IGF1, CCN6, CALR, SULT2A1, WDR72, GC, IL6, FGF23, CASP1,
PTGS2, SLC11A2, ZEB2, F8, BDNF, DYRK1A, MT-CYB, INSIG2, RAMP2, F7, MMADHC, AHCY, HAMP, EDNRA, ATP1A1, CYP24A1, RRAGD, CCL2, HP, MEPE, PRDX1, MMP9, PTH, CYP2R1, GSR,
CDK13, DHFR, ENPP1, ITGA2, BTG1, GPX3, GRIA1, SNRNP200, LIPC, OXT, MPO, NPPB, GNB2, VCAM1, THAP11, F10, CTNS, CXCL5, APP, TMPRSS6, LMBRD1, F12, UGT1A1, SERPINA1, QPRT,
CYP3A4, BMP4, POMC, FOS, TF, TIMP1, CA14, AGXT, TSEN54, KAT5, CRYBA1, SQSTM1, ATP1A2, CYP27B1, OCRL, CNNM2, FBN1, PYCARD, DSTYK, INSR, MMACHC, IREB2, LRAT, RBP4, PTH1R,
TRPM7, FAH, DES, KRTAP10-1, SOX5, ICAM1, FN1, ECE1, COX4I1, CYP1A2, ECHS1, VDR, CAT, CLCN5, CASR, ALPL, SI, OXTR, FUT2, IL1B, DHCR7, CYP1A1, HFE, TBCE, MYBPC3,
AGT, MBD2, RNU6ATAC, CP, F2, GNMT, PTEN, CYP2C19, NR4A2, GLDC, CRP, MAP1LC3B, CYP26A1, SLC30A3, NPHS1, SLC19A2, BCO1, ADM, PHEX, APOL1, CUBN, AMN, ABCD4, GULOP
